# negative regulation of MHC class I biosynthetic process

Organism: Gallus gallus
Source: Gene Ontology annotations
Aspect: biological process
Evidence codes: IEA electronic annotation

Any process that stops, prevents, or reduces the frequency, rate or extent of the chemical reactions and pathways resulting in the formation of MHC class I.

Genes annotated directly (1):
- TAF7 (TATA-box binding protein associated factor 7): involved in, IEA

Identifier: GO:0045344
Synonyms: down regulation of MHC class I biosynthetic process; down-regulation of MHC class I biosynthetic process; downregulation of MHC class I biosynthetic process; negative regulation of major histocompatibility complex class I biosynthesis; negative regulation of major histocompatibility complex class I biosynthetic process; negative regulation of MHC class I anabolism
Parent terms: is a negative regulation of macromolecule biosynthetic process; is a regulation of MHC class I biosynthetic process
Regulates: negatively regulates MHC class I biosynthetic process
